Organism: Homo sapiens
Source: Enrichr library Rummagene signatures
Set type: gene sets mined from supplementary tables of open-access papers
Resource: https://rummagene.com/

Labelled up (836):
ABCB8, ABHD15, ABHD17A, ABHD6, ABI3, ACACA, ACADS, ACAP3, ACMSD, ACOT11, ACOX2, ACSF3, ACTN4, ADAMTS18, ADAMTS9, ADAP1, ADAR, ADCK2, ADGRA2, ADGRA3, ADI1, ADRA1D, AFDN, AFF2, AGFG1,
AIG1, AJM1, AK3, AKAP13, ALDH18A1, ALDH1B1, ALDH5A1, ALKBH7, ALMS1, AMER2, AMOTL2, ANKRD13B, ANKRD31, ANO8, AP2M1, AP5S1, APBB1, APH1B, APLN, ARHGAP20, ARHGAP39, ARHGAP4, ARHGEF15, ARHGEF16, ARHGEF17,
ARMC8, ARMCX4, ARMCX5-GPRASP2, ARMH4, ARPIN, ASGR1, ATF1, ATG13, ATL1, ATOH8, ATP11A, ATP8A2, ATP8B1, ATXN2, AURKA, AUTS2, B4GALNT4, BAHD1, BCAR1, BCKDK, BCL7A, BCL7C, BICD2, BIK, BMP4,
BMP8A, BMP8B, BMX, BNC2, BNIP3L, BORCS5, BORCS8-MEF2B, BRD10, BRSK2, BSN, BTBD6, C1QTNF5, CABLES1, CABLES2, CAD, CADM3, CALHM2, CAMK1G, CAMKK1, CAPN11, CASD1, CASKIN2, CBX2, CC2D1B, CCDC102A,
CCDC142, CCDC159, CCDC38, CCDC78, CCDC85C, CCDC9B, CCNF, CD200, CD34, CDC14A, CDK14, CDPF1, CDT1, CDYL, CEACAM16, CELSR1, CEP126, CEP131, CEP72, CFAP157, CHCHD6, CHD1L, CHRNA3, CHST1, CHST14,
CHST15, CIB4, CIBAR1, CISH, CKMT2, CLCN6, CLDN5, CLEC14A, CLMN, CLMP, CLN8, CMTM3, CMTR1, CNOT2, CNOT6L, CNR1, CNTNAP3, CNTNAP3B, CNTNAP3C, CNTRL, COG2, COL13A1, COL16A1, COL27A1, COL6A1,
COL6A2, COL8A2, COMMD9, COX7A2L, CPD, CPNE5, CRACR2A, CRISPLD1, CRY1, CRY2, CRYBA2, CSGALNACT1, CSK, CSNK1G2, CTDSPL, CTH, CTU2, CTXN1, CUX1, CXCL12, CYP2D6, CYP2D7, CYRIB, CYS1, CYSTM1,
DACH1, DAGLA, DCAF15, DCHS1, DDX54, DENND6B, DEPP1, DHH, DIO3, DIPK2B, DIS3L, DLAT, DLG3, DLK2, DNAJC6, DNHD1, DNMT3A, DNTTIP2, DOCK3, DOCK8, DRC2, DSTN, DVL1, DVL1P1, DYNC2I1,
DYSF, EDEM3, EEF2KMT, EEFSEC, EFNA4, EGFR, EIF2AK1, EIF3B, ELMO1, ELMOD1, EMILIN1, EPB41L1, EPB41L4B, ERBB2, ERLIN2, ESCO2, ESPN, ESRP2, ESS2, ETV1, EVL, EXTL3, F2RL3, F8, FABP5,
FABP5P3, FAM107A, FAM120C, FAM124B, FAM161A, FAM163A, FAM168B, FAM220A, FAM220BP, FAM227A, FAM78A, FAM86B1, FAM86B2, FAM89A, FARP1, FBXL19, FECH, FGFBP3, FHOD3, FIGN, FJX1, FNDC4, FOXK1, FOXP4, G6PC3,
GABBR2, GALR2, GASK1B, GATD3, GDF11, GGA2, GIN1, GJA5, GLB1L, GLS2, GM2A, GMCL1, GMCL2, GMDS, GPAT2, GPM6B, GPR135, GPR155, GPR17, GPR173, GPR62, GPR84, GPRASP2, GPRIN1, GPX2,
GRAMD1B, GRAMD4, GRHPR, GRIA4, GRIP1, GRK3, GSE1, GSR, GTF2H2, GTF2H2C, GTF2H2C_2, GYPC, H2AB1, H2AB2, H2AB3, HABP4, HCN4, HDAC11, HDAC7, HDGFL2, HENMT1, HERPUD2, HES2, HES6, HEXIM1,
HGF, HIC1, HIC2, HMBS, HMOX2, HOMER1, HOXA7, HOXB1, HOXB5, HR, HS3ST1, HS6ST1, HSDL2, HTT, HYDIN, IBA57, IFT74, IGFBP5, IL1RAPL1, INO80D, INPP5A, INSR, INSYN2A, INTS8, INTS9,
IQSEC2, IQSEC3, IRF3, IRS2, ITGB7, JARID2, JCAD, JUN, KANK1, KANK2, KAT6B, KCMF1, KCNAB1, KCNJ2, KCNJ6, KCNV2, KCTD15, KDM2B, KDM4A, KDM6B, KIAA1549L, KIF1A, KIF26A, KIF7, KIFC2,
KISS1, KITLG, KLF16, KLF2, KLHL11, KLHL17, KLHL25, KLHL26, KLHL35, KLRC4-KLRK1, KLRK1, KMT5A, KSR2, LAMA4, LCORL, LDB1, LHPP, LIMCH1, LIMS2, LNX2, LPAR5, LRFN3, LRP6, LRP8, LRRC1,
LRRC20, LRRC37A, LRRC37A2, LRRC37A3, LRRC37B, LRRC4, LRRC8E, LRRK1, LUC7L, LYSMD4, MAD1L1, MAGI1, MAGI3, MAML1, MANSC1, MAP7D2, MARK2, MARK4, MARVELD1, MAST1, MAST3, MAZ, MBD2, MCAM, MCMDC2,
MCTP1, MDFI, MED16, MED22, MEF2B, MEGF9, MEMO1, MERTK, METAP1D, MEX3D, MFAP3L, MFRP, MGAT5, MIB2, MINAR1, MINK1, MLF2, MLST8, MMACHC, MMP16, MMP24, MOSPD3, MPZL2, MPZL3, MRM3,
MROH1, MROH9, MRPL15, MRPS17, MSH5, MSRB1, MT1X, MT2A, MTCL1, MTCL2, MTERF4, MTFR1, MTHFSD, MTSS2, MUC1, MVB12B, MXRA7, MYADM, MYBL1, MYCL, MYCLP1, MYH7B, MYO7B, NADSYN1, NAPEPLD,
NDST2, NDUFS7, NEK4, NFATC4, NFIA, NHERF2, NHSL3, NIPSNAP1, NOL4L, NOVA2, NOXO1, NPBWR1, NPTX1, NR1I3, NR4A3, NR6A1, NRARP, NREP, NTMT1, NTN3, NUDT8, NUMA1, NUP210L, NUTM2A, NUTM2B,
NUTM2D, NUTM2E, NUTM2F, NUTM2G, OBSCN, OLA1, OPA3, OPHN1, OR10W1, OR1L8, OR2AG1, OR2AG2, ORC1, OSBP2, OSBPL1A, OTUD1, OTUD7A, P2RX5, P2RY6, P3H3, P3H4, PARM1, PC, PCDH1, PCDH7,
PCDHA10, PCDHGA9, PCDHGB2, PCED1A, PCNX3, PCSK1, PCYOX1, PDE3B, PDE4DIP, PDE7B, PDE8A, PDGFA, PDGFD, PDK1, PDXP, PECAM1, PEX16, PEX6, PFN2, PGAP6, PHAF1, PHB1, PHF19, PHYHIP, PIERCE1,
PIK3C2B, PIM1, PITPNM1, PITPNM2, PKD1L1, PLAC9, PLCL1, PLCL2, PLLP, PLPPR3, PLXNA4, PLXNB1, POFUT4, POGLUT1, POLA1, POMGNT1, PPM1F, PPM1M, PPP1R12C, PPP1R16B, PRDM2, PRDM5, PREX1, PRMT5, PRMT6,
PROB1, PROX2, PRPF40B, PRR12, PRSS57, PRUNE2, PSD4, PSME3IP1, PSMF1, PSMG4, PTEN, PTGIS, PTGR3, PTPN11, PTPRJ, PUS7L, PXMP2, RAB32, RAB39B, RAB43, RABL6, RAD21, RAD54L2, RAI1, RALGDS,
RANBP2, RANBP9, RASSF9, RBFA, RBM45, RBMXL2, RETSAT, REV3L, REXO1, REXO4, RFT1, RGCC, RHOF, RHOQ, RIBC2, RILPL1, RIMBP3, RIMBP3B, RIMBP3C, RIOX2, RNASE11, ROR2, RPL31, RPP40, RPUSD1,
RRAS2, RSU1, RUNX1T1, S100A7, S100A7A, S100A7P3, SAC3D1, SALL4, SAMD1, SAMD10, SAMD3, SAPCD2, SATB2, SAYSD1, SCARF2, SCN5A, SCP2, SDC3, SEC23A, SEMA3F, SEMA4A, SEMA4C, SEMA6D, SEPTIN5, SEPTIN9,
SERINC5, SF3A1, SFT2D3, SGMS2, SGPP1, SGTA, SH2D3C, SH3PXD2A, SHANK1, SHISA2, SHISA7, SHPRH, SHROOM1, SHROOM4, SLC10A4, SLC16A11, SLC23A2, SLC25A19, SLC26A1, SLC27A3, SLC29A2, SLC29A4, SLC33A2, SLC35E2A, SLC35E2B,
SLC39A3, SLC46A1, SLC4A11, SLC4A2, SLC66A3, SLC67A2, SLC7A7, SMAD6, SMARCA2, SMARCA4, SMIM10L1, SNAI3, SNAPC2, SNCAIP, SNPH, SNRNP25, SNX1, SNX18, SNX30, SOX18, SOX7, SP4, SPATA13, SPATA21, SPATS2,
SPECC1L, SPINK5, SPRED3, SPTB, SPTBN2, SRM, SSTR3, SSX1, SSX2, SSX2B, SSX3, SSX4, SSX4B, SSX5, SSX6P, SSX7, SSX8P, SSX9P, ST6GAL1, ST6GALNAC2, STARD9, STIM2, STK11, STPG2, SUFU,
SULF1, SULF2, SULT2B1, SVEP1, SVOP, TADA2B, TAF8, TARS3, TBC1D13, TBC1D24, TBC1D25, TBCA, TBKBP1, TCAF2, TCAF2C, TESK1, TFF1, TGFBR1, TGFBR3, THBD, THEM6, THSD7A, TIGD5, TLE2, TLK2,
TLL1, TMC4, TMC6, TMED3, TMED6, TMEM132A, TMEM175, TMEM200C, TMEM59, TMEM67, TMEM94, TNFRSF17, TNS2, TOM1, TOR4A, TOX2, TP53I13, TPM3, TPM4, TPST1, TRAM1L1, TRAPPC12, TRERF1, TRIM3, TRIM45,
TRIM65, TRIML2, TRPM7, TRPS1, TRPV4, TSPAN9, TSR1, TTC23L, TUB, TUBB6, TULP2, TUSC1, TWSG1, UBLCP1, UGDH, ULBP1, ULBP2, ULBP3, UNC5B, UNCX, UQCC2, USP30, USP46, USP54, UVSSA,
VAMP7, VASH1, VKORC1, VOPP1, VPS37B, VPS37D, VSIR, VWA1, WASH2P, WASH3P, WASH4P, WASH6P, WASHC1, WDFY3, WDR91, WIPI2, WIZ, WRAP53, WRAP73, XK, ZBTB38, ZBTB47, ZBTB7A, ZC3H10, ZDHHC11,
ZDHHC11B, ZDHHC14, ZDHHC16, ZDHHC3, ZDHHC7, ZDHHC8, ZMIZ1, ZNF12, ZNF180, ZNF235, ZNF248, ZNF267, ZNF319, ZNF324, ZNF324B, ZNF346, ZNF423, ZNF496, ZNF511, ZNF579, ZNF582, ZNF668, ZNF704, ZNF706, ZNF709,
ZNF740, ZNF76, ZNF775, ZNF777, ZNF790, ZNF865, ZNF880, ZNRF1, ZRANB3, ZSCAN20, ZSCAN22

Gene set: PMC7205785-JCMM-24-4981-s007.xlsx-up siME Vs siNC-Unnamed 7
Study: PMC7205785
